Fatigue MP:0002899
Mus musculus, Enrichr library MGI Mammalian Phenotype Level 4 2024

Set type: genes associated with a phenotype
Resource: http://www.informatics.jax.org/

Genes (11):
- Fabp3 (fatty acid binding protein 3, muscle and heart)
- L2hgdh (L-2-hydroxyglutarate dehydrogenase)
- Acadvl (acyl-Coenzyme A dehydrogenase, very long chain)
- Ppargc1a (peroxisome proliferative activated receptor, gamma, coactivator 1 alpha)
- Tph1 (tryptophan hydroxylase 1)
- Sod2 (superoxide dismutase 2, mitochondrial)
- Dmd (dystrophin, muscular dystrophy)
- Gnai2 (G protein subunit alpha i2)
- Atp2a2 (ATPase, Ca++ transporting, cardiac muscle, slow twitch 2)
- Aggf1 (angiogenic factor with G patch and FHA domains 1)
- Slc8a3 (solute carrier family 8 (sodium/calcium exchanger), member 3)
